Gene list: Focal Segmental Glomerulosclerosis
Species: Homo sapiens
Database: Harmonizome dataset DisGeNET Gene-Disease Associations
Description: A clinicopathological syndrome or diagnostic term for a type of glomerular injury that has multiple causes, primary or secondary. Clinical features include PROTEINURIA, reduced GLOMERULAR FILTRATION RATE, and EDEMA. Kidney biopsy initially indicates focal segmental glomerular consolidation (hyalinosis) or scarring which can progress to globally sclerotic glomeruli leading to eventual KIDNEY FAILURE. (Experimental Factor Ontology, EFO_0004236)
Link: https://www.disgenet.org/browser/0/1/0/C1842982
Set type: disease
Association: gene-disease associations curated from genetic association studies
Measurement: genetic association by data aggregation from genome-wide association and other genetic association studies

Genes (41):
- VEGFA (vascular endothelial growth factor A)
- INF2 (inverted formin 2)
- TLR4 (toll like receptor 4)
- CD2AP (CD2 associated protein)
- RPL17 (ribosomal protein L17)
- ANLN (anillin, actin binding protein)
- MTOR (mechanistic target of rapamycin kinase)
- ACTB (actin beta)
- NPHS1 (NPHS1 adhesion molecule, nephrin)
- EPHB2 (EPH receptor B2)
- LMX1B (LIM homeobox transcription factor 1 beta)
- PLCE1 (phospholipase C epsilon 1)
- MYH1 (myosin heavy chain 1)
- ILK (integrin linked kinase)
- CALB2 (calbindin 2)
- ACE (angiotensin I converting enzyme)
- COL4A5 (collagen type IV alpha 5 chain)
- REN (renin)
- LMNA (lamin A/C)
- TBPL1 (TATA-box binding protein like 1)
- ACTN4 (actinin alpha 4)
- PAX2 (paired box 2)
- AGT (angiotensinogen)
- TYRP1 (tyrosinase related protein 1)
- TRPC6 (transient receptor potential cation channel subfamily C member 6)
- ARHGAP24 (Rho GTPase activating protein 24)
- RPL23 (ribosomal protein L23)
- AGTR1 (angiotensin II receptor type 1)
- E2F3 (E2F transcription factor 3)
- NPHS2 (NPHS2 stomatin family member, podocin)
- MYO1E (myosin IE)
- ECT2 (epithelial cell transforming 2)
- MAPK1 (mitogen-activated protein kinase 1)
- CRB2 (crumbs cell polarity complex component 2)
- CXCR4 (C-X-C motif chemokine receptor 4)
- APOL1 (apolipoprotein L1)
- ALB (albumin)
- HLA-A (major histocompatibility complex, class I, A)
- SYNPO (synaptopodin)
- CD40LG (CD40 ligand)
- MYH9 (myosin heavy chain 9)
